Organism: Rattus norvegicus
Source: miRDB v6.0
Method: targets predicted by MirTarget, scored from 50 to 100; a score above 80 is most likely real

Predicted targets, score 80 to 90 (29):
- Nexmif (neurite extension and migration factor)
- Rpl28 (ribosomal protein L28)
- Acsl4 (acyl-CoA synthetase long-chain family member 4)
- Plppr4 (phospholipid phosphatase related 4)
- Map4k3 (mitogen-activated protein kinase kinase kinase kinase 3)
- Atmin (ATM interactor)
- Gpat4 (glycerol-3-phosphate acyltransferase 4)
- Slc9a1 (solute carrier family 9 member A1)
- Efhd1 (EF-hand domain family, member D1)
- Acvr1b (activin A receptor type 1B)
- Onecut1 (one cut homeobox 1)
- Vrk1 (VRK serine/threonine kinase 1)
- Cacna1c (calcium voltage-gated channel subunit alpha1 C)
- C1s (complement C1s)
- Shroom2 (shroom family member 2)
- Prpsap2 (phosphoribosyl pyrophosphate synthetase-associated protein 2)
- Tmem38b (transmembrane protein 38B)
- Elavl2 (ELAV like RNA binding protein 2)
- Acot4 (acyl-CoA thioesterase 4)
- Lamp5 (lysosome associated membrane protein 5)
- Magi3 (membrane associated guanylate kinase, WW and PDZ domain containing 3)
- Stox2 (storkhead box 2)
- Ahnak (AHNAK nucleoprotein)
- Sohlh2 (spermatogenesis and oogenesis specific basic helix-loop-helix 2)
- Cabp7 (calcium binding protein 7)
- Smarcad1 (SNF2 related chromatin remodeling ATPase with DExD box 1)
- Atf7 (activating transcription factor 7)
- B3galnt2 (beta-1,3-N-acetylgalactosaminyltransferase 2)
- Terb2 (telomere repeat binding bouquet formation protein 2)

Predicted targets, score 90 to 100 (5):
- Eeig2 (EEIG family member 2)
- Gxylt1 (glucoside xylosyltransferase 1)
- Hdac2 (histone deacetylase 2)
- Hoxd9 (homeo box D9)
- Prkcb (protein kinase C, beta)

microRNA: rno-miR-742-5p
